ACSL3 (Homo sapiens): relations recorded in curated interaction databases

ACSL3 interacts with ACE2 (BioGRID) [PMID 34709727]; ACSL4 (IntAct/BioGRID) [PMID 22939629, 26496610]; ADIPOQ (BioGRID) [PMID 33961781]; ALK (IntAct/BioGRID) [PMID 35384245]; ANLN (BioGRID) [PMID 31586073]; ANPEP (BioGRID) [PMID 34709727]; APOA1 (IntAct) [PMID 33060197]; APP (BioGRID) [PMID 21832049]; AR (BioGRID) [PMID 32814769]; ARF6 (BioGRID) [PMID 34079125]; ARMC5 (BioGRID) [PMID 33961781]; ATP2A1 (BioGRID) [PMID 34079125]; ATP2A3 (BioGRID) [PMID 33961781]; ATP2B1 (BioGRID) [PMID 35271311]; AURKB (BioGRID) [PMID 31586073]; B3GAT1 (BioGRID) [PMID 34079125]; BCAP31 (BioGRID) [PMID 34079125]; BIRC3 (BioGRID) [PMID 30948266]; BRD7 (BioGRID) [PMID 30940648]; BSG (BioGRID) [PMID 34709727]; C15orf40 (IntAct/BioGRID) [PMID 30021884]; C9orf78 (BioGRID) [PMID 35241646]; CALCOCO2 (BioGRID) [PMID 33545068]; CANX (IntAct/BioGRID) [PMID 29568061, 35271311]; CCDC47 (BioGRID) [PMID 35271311].
ACSL3 interacts with CCDC6 (BioGRID) [PMID 35384245]; CCDC8 (BioGRID) [PMID 24711643]; CCNF (BioGRID) [PMID 36114006]; CD81 (IntAct) [PMID 32900848]; CDC34 (BioGRID) [PMID 29564676]; CDC42 (BioGRID) [PMID 31871319]; CFTR (IntAct/BioGRID) [PMID 26618866, 29924966, 36012204]; CHMP4B (BioGRID) [PMID 31586073]; CIAO1 (BioGRID) [PMID 37689310]; CIT (BioGRID) [PMID 31586073]; CKAP4 (BioGRID) [PMID 34079125]; CLEC16A (BioGRID) [PMID 36538041]; CLEC4D (BioGRID) [PMID 34709727]; CLEC4E (BioGRID) [PMID 34709727]; CLPP (BioGRID) [PMID 32628020]; COPB2 (BioGRID) [PMID 35271311]; COPE (BioGRID) [PMID 35271311]; COQ8A (IntAct/BioGRID) [PMID 32707033]; CUL3 (BioGRID) [PMID 35563538]; CUL7 (BioGRID) [PMID 24711643]; CXADR (BioGRID) [PMID 34079125]; CYLD (BioGRID) [PMID 27591049]; CYP2C9 (BioGRID) [PMID 34079125]; DDX42 (IntAct/BioGRID) [PMID 30021884]; DERL1 (BioGRID) [PMID 34079125].
ACSL3 interacts with DGCR2 (BioGRID) [PMID 33961781]; DNAJC1 (BioGRID) [PMID 33957083]; DNAJC16 (BioGRID) [PMID 33957083]; DNAJC25 (BioGRID) [PMID 33957083]; DOCK11 (IntAct/BioGRID) [PMID 30021884]; DPP4 (BioGRID) [PMID 34709727]; DUSP7 (BioGRID) [PMID 28675297]; ECT2 (BioGRID) [PMID 31586073]; EGFR (IntAct) [PMID 24189400]; EGLN3 (BioGRID) [PMID 26972000]; ELOVL5 (BioGRID) [PMID 34079125]; EMC1 (BioGRID) [PMID 27342126]; EMC2 (BioGRID) [PMID 27342126]; EMD (BioGRID) [PMID 34079125]; ENTPD2 (BioGRID) [PMID 33961781]; EP300 (BioGRID) [PMID 33742100]; ERBB2 (IntAct/BioGRID) [PMID 24189400, 35384245]; ERGIC1 (BioGRID) [PMID 34079125]; ERGIC2 (BioGRID) [PMID 34079125]; ESR2 (BioGRID) [PMID 29509190]; ESRRB (BioGRID) [PMID 24189400]; EVC2 (IntAct/BioGRID) [PMID 26638075]; FAS (BioGRID) [PMID 34917906]; FBP1 (BioGRID) [PMID 32041737]; FGF11 (BioGRID) [PMID 28027390].
ACSL3 interacts with FHIP2B (IntAct) [PMID 34882091]; FKBP8 (BioGRID) [PMID 32877691]; FLT4 (IntAct/BioGRID) [PMID 35384245]; FURIN (BioGRID) [PMID 34709727]; GJA1 (BioGRID) [PMID 34079125]; GJD3 (BioGRID) [PMID 34079125]; GNAI2 (BioGRID) [PMID 33961781]; GNAT2 (IntAct/BioGRID) [PMID 26186194, 28514442, 33961781]; GSK3B (BioGRID) [PMID 30711629]; GTF2F2 (IntAct) [PMID 20195357]; H4C1 (BioGRID) [PMID 30804502]; H4C11 (BioGRID) [PMID 30804502]; H4C12 (BioGRID) [PMID 30804502]; H4C13 (BioGRID) [PMID 30804502]; H4C14 (BioGRID) [PMID 30804502]; H4C15 (BioGRID) [PMID 30804502]; H4C16 (BioGRID) [PMID 30804502]; H4C2 (BioGRID) [PMID 30804502]; H4C3 (BioGRID) [PMID 30804502]; H4C4 (BioGRID) [PMID 30804502]; H4C5 (BioGRID) [PMID 30804502]; H4C6 (BioGRID) [PMID 30804502]; H4C8 (BioGRID) [PMID 30804502]; H4C9 (BioGRID) [PMID 30804502]; HAVCR2 (BioGRID) [PMID 33961781].
ACSL3 interacts with HDAC2 (BioGRID) [PMID 30737378]; HIPK4 (IntAct/BioGRID) [PMID 23602568]; HNRNPH1 (BioGRID) [PMID 26760575]; HRAS (IntAct) [PMID 30194290]; HSD17B11 (BioGRID) [PMID 34079125]; HSD3B7 (BioGRID) [PMID 34079125]; HSPA8 (BioGRID) [PMID 32687490]; IFT140 (IntAct/BioGRID) [PMID 27173435]; IGF1R (IntAct/BioGRID) [PMID 35384245]; INSR (IntAct/BioGRID) [PMID 35384245]; JUN (IntAct) [PMID 25609649]; KIF11 (IntAct/BioGRID) [PMID 26496610]; KIF14 (BioGRID) [PMID 31586073]; KIF20B (IntAct/BioGRID) [PMID 26496610]; KIF23 (BioGRID) [PMID 31586073]; KRAS (IntAct/BioGRID) [PMID 30194290]; LAMP1 (IntAct/BioGRID) [PMID 29568061, 34079125]; LAMP2 (BioGRID) [PMID 34079125]; LAMP3 (BioGRID) [PMID 34079125]; LDLRAD1 (BioGRID) [PMID 33961781]; LMAN1 (BioGRID) [PMID 34079125]; LMBR1L (BioGRID) [PMID 31073040]; LMNA (IntAct/BioGRID) [PMID 29568061]; LMNB1 (BioGRID) [PMID 34079125]; LNPK (BioGRID) [PMID 34079125].
ACSL3 interacts with LRRC59 (BioGRID) [PMID 34079125]; LRRK2 (IntAct) [PMID 31046837]; LYN (BioGRID) [PMID 20605918]; MAD2L2 (BioGRID) [PMID 30022168]; MAP2K7 (IntAct/BioGRID) [PMID 32707033]; MAPK4 (BioGRID) [PMID 23602568]; MAPK6 (IntAct/BioGRID) [PMID 26972000]; MAPK7 (IntAct/BioGRID) [PMID 31980649]; MAPT (IntAct) [PMID 35063084]; MARCKS (BioGRID) [PMID 34079125]; MCM2 (BioGRID) [PMID 25963833]; MERTK (IntAct/BioGRID) [PMID 35384245]; MOSPD2 (IntAct) [PMID 29858488]; MTHFD1 (BioGRID) [PMID 22939629]; MTMR14 (IntAct/BioGRID) [PMID 27880917]; MYC (BioGRID) [PMID 29467282]; NDRG1 (IntAct/BioGRID/HPRD) [PMID 17220478]; NEURL4 (IntAct) [PMID 29426014]; NHLRC2 (BioGRID) [PMID 31594818]; NOD2 (IntAct/BioGRID) [PMID 30833792]; NR3C1 (BioGRID) [PMID 35124280]; NRAS (IntAct/BioGRID) [PMID 30194290]; NTRK1 (BioGRID) [PMID 25921289]; NTRK3 (IntAct/BioGRID) [PMID 35384245]; NUP155 (BioGRID) [PMID 34079125].
ACSL3 interacts with OBSL1 (BioGRID) [PMID 24711643]; OTULINL (BioGRID) [PMID 31056421]; PAEP (BioGRID) [PMID 33961781]; PANX1 (BioGRID) [PMID 34079125]; PBXIP1 (BioGRID) [PMID 33961781]; PCDH7 (BioGRID) [PMID 36762613]; PCM1 (BioGRID) [PMID 35384245]; PINK1 (BioGRID) [PMID 31300519]; PLEKHA4 (BioGRID) [PMID 31091453]; PLGRKT (IntAct) [PMID 29568061]; POMK (IntAct/BioGRID) [PMID 32707033]; PPEF1 (IntAct/BioGRID) [PMID 28330616]; PPP6R1 (IntAct/BioGRID) [PMID 24255178]; PPP6R2 (IntAct/BioGRID) [PMID 24255178]; PRC1 (BioGRID) [PMID 31586073]; PRKN (BioGRID) [PMID 35256949, 35509820]; PTPN1 (BioGRID) [PMID 32877691]; PTRH2 (BioGRID) [PMID 29568061]; PXMP2 (BioGRID) [PMID 34079125]; RAB11A (BioGRID) [PMID 34079125]; RAB2A (BioGRID) [PMID 34079125]; RAB35 (BioGRID) [PMID 34079125]; RAB3B (BioGRID) [PMID 34079125]; RAB4A (BioGRID) [PMID 34079125]; RAB5A (IntAct/BioGRID) [PMID 31980649, 34079125].
ACSL3 interacts with RAB5C (BioGRID) [PMID 34079125]; RAB9A (BioGRID) [PMID 34079125]; RAC1 (BioGRID) [PMID 31871319]; RAC2 (BioGRID) [PMID 31871319]; RAC3 (BioGRID) [PMID 31871319]; RAD18 (BioGRID) [PMID 27377895]; RBM39 (BioGRID) [PMID 28302793]; REEP5 (IntAct/BioGRID) [PMID 26496610, 34079125]; RET (IntAct/BioGRID) [PMID 35384245]; RHBDD1 (BioGRID) [PMID 31177093]; RHOA (BioGRID) [PMID 31871319]; RHOC (BioGRID) [PMID 31871319]; RHOD (BioGRID) [PMID 31871319]; RHOF (BioGRID) [PMID 31871319]; RHOG (BioGRID) [PMID 31871319]; RHOT2 (BioGRID) [PMID 32877691]; RICTOR (BioGRID) [PMID 35973513]; RMC1 (IntAct/BioGRID) [PMID 33144569]; RMDN3 (BioGRID) [PMID 32877691]; RND1 (BioGRID) [PMID 31871319]; RND2 (BioGRID) [PMID 31871319]; RND3 (BioGRID) [PMID 31871319]; RNF4 (BioGRID) [PMID 29180619]; RPN1 (BioGRID) [PMID 34079125]; RPN2 (BioGRID) [PMID 34079125, 36168628].
ACSL3 interacts with SEC61B (BioGRID) [PMID 34079125]; SEC62 (BioGRID) [PMID 34079125]; SEC63 (BioGRID) [PMID 33957083]; SIRT7 (BioGRID) [PMID 22586326]; SKA1 (IntAct/BioGRID) [PMID 26496610]; SLC1A1 (BioGRID) [PMID 33961781]; SLC1A5 (BioGRID) [PMID 24981860]; SLC25A46 (BioGRID) [PMID 32877691]; SNCA (BioGRID) [PMID 36634849]; SOX2 (BioGRID) [PMID 34732716]; SPART (IntAct/BioGRID) [PMID 19765186]; SPRTN (BioGRID) [PMID 33567341]; SPTLC1 (BioGRID) [PMID 24981860]; SQSTM1 (BioGRID) [PMID 30581152, 33545068]; SSR1 (BioGRID) [PMID 34079125]; ST7 (BioGRID) [PMID 29395067]; STAU1 (BioGRID) [PMID 23125841]; STIM1 (BioGRID) [PMID 34079125]; STING1 (IntAct/BioGRID) [PMID 21903422]; STX17 (IntAct) [PMID 29549094]; STX4 (BioGRID) [PMID 34079125]; STX7 (BioGRID) [PMID 34079125]; SYNE3 (BioGRID) [PMID 34079125]; SYVN1 (BioGRID) [PMID 31056421]; TBC1D32 (BioGRID) [PMID 32060556].
ACSL3 interacts with TCTN2 (IntAct/BioGRID) [PMID 26638075]; TCTN3 (IntAct/BioGRID) [PMID 26638075]; TES (BioGRID) [PMID 28378594]; TIGD6 (IntAct/BioGRID) [PMID 26496610]; TMEM106B (BioGRID) [PMID 33545068]; TMEM17 (IntAct/BioGRID) [PMID 26638075]; TMEM216 (IntAct/BioGRID) [PMID 26638075]; TMEM41B (BioGRID) [PMID 30352685]; TMPO (BioGRID) [PMID 28902428, 34079125]; TMPRSS11B (BioGRID) [PMID 34709727]; TMPRSS2 (BioGRID) [PMID 34709727]; TMT1A (BioGRID) [PMID 34079125]; TPTE (IntAct/BioGRID) [PMID 27880917]; TRIM25 (BioGRID) [PMID 29117863]; TRIM67 (BioGRID) [PMID 36215168]; TSPAN15 (BioGRID) [PMID 33961781]; TTBK1 (IntAct/BioGRID) [PMID 30021884]; UBQLN2 (BioGRID) [PMID 30442662]; UCHL3 (BioGRID) [PMID 30559450]; UFL1 (BioGRID) [PMID 32807901]; VCP (BioGRID) [PMID 35562734]; VIRMA (BioGRID) [PMID 29507755]; WDR19 (IntAct/BioGRID) [PMID 27173435]; WDR5 (BioGRID) [PMID 33022573]; WEE2-AS1 (BioGRID) [PMID 36168628].
ACSL3 interacts with WWOX (BioGRID) [PMID 30619736]; YES1 (BioGRID) [PMID 20605918]; ZDHHC5 (IntAct) [PMID 31402609]; ZNF598 (BioGRID) [PMID 28685749]; ZRANB1 (BioGRID) [PMID 35944360].